PE(18:4(6Z,9Z,12Z,15Z)/20:4(8Z,11Z,14Z,17Z))
Homo sapiens, Harmonizome dataset HMDB Metabolites of Enzymes

Link: http://www.hmdb.ca/metabolites/HMDB09202
Set type: metabolite
Association: protein-metabolite associations by manual literature curation
Measurement: association by literature curation

Genes (42):
- PLA2G2D (phospholipase A2 group IID)
- ATP8B4 (ATPase phospholipid transporting 8B4 (putative))
- PLA2G3 (phospholipase A2 group III)
- PLSCR3 (phospholipid scramblase 3)
- ATP10B (ATPase phospholipid transporting 10B (putative))
- PLTP (phospholipid transfer protein)
- PLA2G5 (phospholipase A2 group V)
- PLA2G2F (phospholipase A2 group IIF)
- ATP10A (ATPase phospholipid transporting 10A (putative))
- PISD (phosphatidylserine decarboxylase)
- PLA2G6 (phospholipase A2 group VI)
- ATP8B1 (ATPase phospholipid transporting 8B1)
- ATP8A2 (ATPase phospholipid transporting 8A2)
- ATP11A (ATPase phospholipid transporting 11A)
- PLD2 (phospholipase D2)
- ATP8B2 (ATPase phospholipid transporting 8B2)
- PEBP4 (phosphatidylethanolamine binding protein 4)
- PLD3 (phospholipase D family member 3)
- ATP11B (ATPase phospholipid transporting 11B (putative))
- PLD4 (phospholipase D family member 4)
- PLA2G4A (phospholipase A2 group IVA)
- SELENOI (selenoprotein I)
- PLA2G2E (phospholipase A2 group IIE)
- PLA2G1B (phospholipase A2 group IB)
- ATP10D (ATPase phospholipid transporting 10D (putative))
- ABHD4 (abhydrolase domain containing 4, N-acyl phospholipase B)
- PLA2G12B (phospholipase A2 group XIIB)
- ATP9A (ATPase phospholipid transporting 9A)
- PLSCR4 (phospholipid scramblase 4)
- PLSCR5 (phospholipid scramblase family member 5)
- PLD1 (phospholipase D1)
- NAPEPLD (N-acyl phosphatidylethanolamine phospholipase D)
- PLA2G10 (phospholipase A2 group X)
- PLSCR2 (phospholipid scramblase 2)
- ATP8A1 (ATPase phospholipid transporting 8A1)
- ATP8B3 (ATPase phospholipid transporting 8B3)
- PLSCR1 (phospholipid scramblase 1)
- PEMT (phosphatidylethanolamine N-methyltransferase)
- PLA2G4B (phospholipase A2 group IVB)
- CEPT1 (choline/ethanolamine phosphotransferase 1)
- PEBP1 (phosphatidylethanolamine binding protein 1)
- ATP11C (ATPase phospholipid transporting 11C (ATP11C blood group))
